# medium-chain fatty acid biosynthetic process

Organism: Aspergillus nidulans FGSC A4
Source: Gene Ontology annotations
Aspect: biological process
Evidence codes: IBA biological aspect of ancestor; IEA electronic annotation

The chemical reactions and pathways resulting in the formation of a medium-chain fatty acid. A medium-chain fatty acid has an aliphatic tail containing 6 to 12 carbons.

Genes annotated directly (1):
- ANIA_06555 (putative hydrolase, alpha/beta fold family): involved in, IBA; IEA

Identifier: GO:0051792
Synonyms: medium chain fatty acid biosynthesis; medium chain fatty acid biosynthetic process; medium-chain fatty acid anabolism; medium-chain fatty acid biosynthesis; medium-chain fatty acid formation; medium-chain fatty acid synthesis
Parent terms: is a fatty acid biosynthetic process; is a medium-chain fatty acid metabolic process
